Organism: Aspergillus nidulans FGSC A4
Source: Gene Ontology annotations
Aspect: molecular function
Evidence codes: IBA biological aspect of ancestor; IEA electronic annotation

Genes annotated directly (2):
- ncr1 (sphingolipid transporter): enables, IEA
- ANIA_08812 (putative ABC transporter): enables, IBA

Further genes annotated to more specific terms (26):
- ANIA_00243 (SEC14 family lipid-binding protein)
- ANIA_00485 (CRAL-TRIO domain-containing protein)
- ANIA_02011 (aminophospholipid-translocating P4-type ATPase DNF3)
- ANIA_02215 (GRAM and VASt domain-containing protein)
- ANIA_02477 (anoctamin family protein)
- ANIA_03147 (GLTP domain-containing protein)
- ANIA_03424 (oxysterol-binding protein related protein OSH3)
- ANIA_03709 (CRAL-TRIO domain-containing protein)
- ANIA_04295 (putative mitochondrial protein sorting (Msf1))
- ANIA_04997 (SEC14 family lipid-binding protein)
- ANIA_05169 (uncharacterized protein)
- ANIA_05579 (membrane morphogenesis protein VPS13)
- ANIA_06112 (aminophospholipid-translocating P4-type ATPase DRS2)
- ANIA_06614 (aminophospholipid-translocating P4-type ATPase NEO1)
- ANIA_06785 (CRAL-TRIO domain-containing protein)
- ANIA_06809 (SEC14 family lipid-binding protein)
- ANIA_06853 (CRAL/TRIO domain protein)
- ANIA_07165 (anoctamin family protein)
- ANIA_08257 (scramblase family protein)
- ANIA_10983 (MSF1 domain protein)
- atg9
- awh11 (HSP12p-like protein awh11)
- mmm1 (ERMES complex subunit MMM1)
- npc2
- sfh5 (protein sfh5)
- svf1

GO term: lipid carrier activity
Directly binding to a specific lipid and delivering it either to an acceptor molecule or to a specific location.
Identifier: GO:0005319
Parent terms: is a molecular carrier activity
Child terms with annotated genes: lipid transfer activity (18); intramembrane lipid carrier activity (7); lipid chaperone activity (1)
